# protein processing

Organism: Mus musculus
Source: Gene Ontology annotations
Aspect: biological process
Evidence codes: IBA biological aspect of ancestor; IDA direct assay; IEA electronic annotation; IGI genetic interaction; IMP mutant phenotype; ISA sequence alignment; ISO sequence orthology; ISS sequence or structural similarity; TAS traceable author statement

Any protein maturation process achieved by the cleavage of a peptide bond or bonds within a protein. Protein maturation is the process leading to the attainment of the full functional capacity of a protein.

Genes annotated directly (58):
- Ncstn (nicastrin): involved in, IEA; ISS; IBA; ISO
- Pcsk1 (proprotein convertase subtilisin/kexin type 1): involved in, IDA PMID:9242664; ISO
- Bace2 (beta-site APP-cleaving enzyme 2): involved in, IBA; ISO
- Parl (presenilin associated, rhomboid-like): involved in, IMP PMID:36658222; ISS; IBA; IEA; 1 more
- C2cd3 (C2 calcium-dependent domain containing 3): acts upstream of or within, IMP PMID:19004860
- Cpe (carboxypeptidase E): involved in, IBA; ISO
- F7 (coagulation factor VII): involved in, IBA; IEA; ISO
- Cln3 (CLN3 lysosomal/endosomal transmembrane protein, battenin): acts upstream of or within, IMP (occurs in granule cell; occurs in cerebellum) PMID:15588329
- Ptch1 (patched 1): acts upstream of or within, IMP (occurs in embryo) PMID:16061793
- Tysnd1 (trypsin domain containing 1): involved in, IEA; ISS; IBA; ISO
- Mafb (MAF bZIP transcription factor B): involved in, IMP (has input Flg) PMID:27208706
- Pmpca (peptidase (mitochondrial processing) alpha): involved in, ISS; ISO; IEA
- Pcsk7 (proprotein convertase subtilisin/kexin type 7): acts upstream of or within, ISO PMID:15606899 | involved in, IBA
- Casp8 (caspase 8): involved in, IDA PMID:30361383; ISO
- Pcsk6 (proprotein convertase subtilisin/kexin type 6): acts upstream of or within, IMP PMID:23918928 | involved in, IEA; ISO
- Cplane2 (ciliogenesis and planar polarity effector 2): acts upstream of or within, IMP (has input Gli3) PMID:29038301
- Tmprss4 (transmembrane protease, serine 4): involved in, ISS; IBA; IEA; ISO
- Gli3 (GLI-Kruppel family member GLI3): acts upstream of or within, IDA PMID:19036983
- Pthlh (parathyroid hormone-like peptide): acts upstream of or within, IDA PMID:17328886
- Tmprss12 (transmembrane (C-terminal) protease, serine 12): acts upstream of or within, IMP (has input Adam3) PMID:32529245 | involved in, IBA
- Comp (cartilage oligomeric matrix protein): acts upstream of or within, IMP PMID:26045608
- Slc39a13 (solute carrier family 39 (metal ion transporter), member 13): acts upstream of or within, IMP PMID:39765234
- Xpnpep3 (X-prolyl aminopeptidase 3, mitochondrial): acts upstream of or within, ISO
- Psen1 (presenilin 1): acts upstream of or within, IMP PMID:10206645; IMP (occurs in cerebral cortex) PMID:11567612 | involved in, IEA; ISS; IBA; ISO
- Actmap (actin maturation protease): involved in, IDA PMID:36173861; IEA; ISO
- Pcsk5 (proprotein convertase subtilisin/kexin type 5): acts upstream of or within, IDA PMID:21147780; ISO PMID:15606899 | involved in, IDA PMID:18519639; IDA PMID:8468318; IDA PMID:9242664; ISO
- Casp7 (caspase 7): acts upstream of or within, IDA (occurs in neuron) PMID:15231831
- Afg3l1 (AFG3-like AAA ATPase 1): involved in, IDA PMID:19656850
- Adamts2 (ADAM metallopeptidase with thrombospondin type 1 motif 2): acts upstream of or within, IMP PMID:16556917
- Adam10 (a disintegrin and metallopeptidase domain 10): acts upstream of or within, IDA PMID:20383322; IDA (has input Lingo2) PMID:39443477
- Klk13 (kallikrein related-peptidase 13): acts upstream of or within, IDA PMID:16423834
- Bace1 (beta-site APP cleaving enzyme 1): involved in, IBA; IEA; ISO
- P2rx7 (purinergic receptor P2X, ligand-gated ion channel, 7): acts upstream of or within, IMP (occurs in peritoneal macrophage) PMID:11016935
- Fkrp (fukutin related protein): acts upstream of or within, IDA PMID:12471058
- Aph1b (aph1 homolog B, gamma secretase subunit): involved in, IEA; IBA; ISO
- Psen2 (presenilin 2): acts upstream of or within, IGI with Psen1 (occurs in early embryonic cell (metazoa); occurs in embryo) PMID:15280425 | involved in, IEA; ISS; IBA; ISO
- Cpz (carboxypeptidase Z): acts upstream of or within, TAS PMID:11287206 | involved in, IBA
- Casp1 (caspase 1): acts upstream of or within, IDA (occurs in peritoneal macrophage) PMID:11016935; IMP PMID:14663141; IDA PMID:15190255; IMP PMID:16301672 | involved in, IBA
- Adamts3 (ADAM metallopeptidase with thrombospondin type 1 motif 3): acts upstream of or within, IDA PMID:16556917 | involved in, ISO
- Zmpste24 (zinc metallopeptidase, STE24): acts upstream of or within, IMP PMID:11923874
- Afg3l2 (AFG3-like AAA ATPase 2): involved in, IDA PMID:19656850
- Furin (furin, paired basic amino acid cleaving enzyme): acts upstream of or within, IDA PMID:20530870; IMP PMID:21147780; IMP PMID:23918928; ISO PMID:15606899 | involved in, ISO; IEA
- Myc (Myc proto-oncogene, bHLH transcription factor): acts upstream of or within, IMP (occurs in B cell; occurs in spleen) PMID:12970677
- Plg (plasminogen): acts upstream of or within, IDA PMID:34380733
- Aph1a (aph1 homolog A, gamma secretase subunit): acts upstream of or within, ISA PMID:12297508 | involved in, IMP PMID:12522139; IEA; ISS; IBA; 1 more
- Wdr72 (WD repeat domain 72): acts upstream of or within, IMP PMID:35181734
- Pcsk2 (proprotein convertase subtilisin/kexin type 2): involved in, IDA PMID:9242664; ISO
- Ift172 (intraflagellar transport 172): acts upstream of or within, IMP (occurs in embryo) PMID:16061793
- Aph1c (aph1 homolog C, gamma secretase subunit): acts upstream of or within, IGI with Aph1a PMID:15634781; ISA PMID:12297508 | involved in, IEA; IBA; ISO
- Casp3 (caspase 3): acts upstream of or within, IDA PMID:15231831 | involved in, IEA; ISO
- Ca10 (carbonic anhydrase 10): acts upstream of or within, IDA PMID:28154140
- Srgn (serglycin): involved in, IDA PMID:17081126
- Dync2h1 (dynein cytoplasmic 2 heavy chain 1): acts upstream of or within, IMP (occurs in embryo) PMID:16061793; IMP (occurs in embryo) PMID:16229832
- Psenen (presenilin enhancer gamma secretase subunit): involved in, IMP PMID:12522139; IMP (has input Psen1) PMID:12660785; ISS; IEA; 1 more
- Ddi2 (DNA-damage inducible protein 2): involved in, ISO; ISS PMID:27528193; ISS PMID:27676298
- Lonp2 (lon peptidase 2, peroxisomal): involved in, IBA; IEA; ISO
- Asprv1 (aspartic peptidase, retroviral-like 1): involved in, IDA PMID:16837463; IEA; ISO
- Naglu (alpha-N-acetylglucosaminidase (Sanfilippo disease IIIB)): acts upstream of or within, IMP (has input Crmp1) PMID:18325808

Genes annotated directly: involved in, ISO (10):
Adam19, Adam9, Anpep, Cma1, Enpep, F3, Rnpep, Sec11a, Spcs1, Spcs3

Genes annotated directly: involved in, IBA (40):
- Atg4a (autophagy related 4A, cysteine peptidase)
- Atg4b (autophagy related 4B, cysteine peptidase)
- Atg4c (autophagy related 4C, cysteine peptidase)
- Atg4d (autophagy related 4D, cysteine peptidase)
- Bmp1 (bone morphogenetic protein 1)
- Cfi (complement component factor i)
- Cpd (carboxypeptidase D)
- Cpm (carboxypeptidase M)
- Cpn1 (carboxypeptidase N, polypeptide 1)
- Ecel1 (endothelin converting enzyme-like 1)
- Eef1ece2 (Eef1akmt4-endothelin converting enzyme 2 readthrough)
- Hpn (hepsin)
- Kel (Kell metallo-endopeptidase)
- Mme (membrane metallo endopeptidase)
- Mmel1 (membrane metalloendopeptidase like 1)
- Phex (phosphate regulating endopeptidase homolog, X-linked)
- Prss22 (serine protease 22)
- Prss27 (serine protease 27)
- Prss41 (serine protease 41)
- Prss47 (serine protease 47)
- Prss50 (serine protease 50)
- Prss52 (serine protease 52)
- Prss55 (serine protease 55)
- Prss8 (serine protease 8 (prostasin))
- St14 (suppression of tumorigenicity 14 (colon carcinoma))
- Tll1 (tolloid-like)
- Tll2 (tolloid-like 2)
- Tmprss11a (transmembrane protease, serine 11a)
- Tmprss11b (transmembrane protease, serine 11B)
- Tmprss11c (transmembrane protease, serine 11c)
- Tmprss11d (transmembrane protease, serine 11d)
- Tmprss11e (transmembrane protease, serine 11e)
- Tmprss11f (transmembrane protease, serine 11f)
- Tmprss11g (transmembrane protease, serine 11g)
- Tmprss13 (transmembrane protease, serine 13)
- Tmprss15 (transmembrane protease, serine 15)
- Tmprss3 (transmembrane protease, serine 3)
- Tmprss5 (transmembrane protease, serine 5 (spinesin))
- Tmprss6 (transmembrane serine protease 6)
- Tmprss7 (transmembrane serine protease 7)

Genes annotated directly: involved in, IEA; ISO (9):
Casp2, Mmp16, Sec11c, F12, Spcs2, Sde2, Btrc, Adam17, Ctss

Genes annotated directly: involved in, ISO; IEA (5):
- Casp9 (caspase 9)
- Ece1 (endothelin converting enzyme 1)
- Pcsk9 (proprotein convertase subtilisin/kexin type 9)
- Pik3c3 (phosphatidylinositol 3-kinase catalytic subunit type 3)
- Pmpcb (peptidase (mitochondrial processing) beta)

Genes annotated directly: involved in, ISS; IEA; ISO (5):
Ctsg Ogt Metap2 Pcsk4 Mbtps1

Shown not to apply (1):
- Aebp1 (AE binding protein 1): involved in, IBA

Further genes annotated to more specific terms (112):
Prss3b, Ihh, Fam111a, Ace, Atp6ap2, Ace2, Prep, Mbl2, Stoml2, Cpa3, Ctsh, Capn1, Ero1b, Pidd1, Slc30a5, Egfbp2, Pcsk1n, Sprtn, Cfd, F11, C1s1, Klk1b3, Casp12, Ren1, Klk1b9,
Yme1l1, Hjv, Hid1, Plau, Lvrn, Masp1, Disp1, Klk1b8, Ren2, Hp, Dhcr24, Ctse, C1rb, Fgb, Apoh, Slc30a8, Myrfl, Pisd, F10, Pgk1, Chst8, Plaur, Klk1b21, Capn2, Hgfac,
C1ra, Ece2, Plat, Prcp, Casp4, Vsir, C1rl, H2bc1, F9, BC051665, Masp2, Tm2d3, Lgmn, Klk1b24, Ggt1, Vps35, Dhh, P4hb, Klkb1, Fgg, C1s2, Klk1, Klk1b11, Klk1b5, Shh,
Corin, Ctsl, F5, Parp1, Fxn, Oma1, Cuzd1, Tmprss2, Klk1b1, Klk1b22, Spg7, Mmp14, Gzmk, Cts8, Myrf, Atp23, Ins2, Mep1a, Klk1b27, Hsp90b1, F2, Ctsm, Prss12, Ace3, Casp6,
Tmprss9, Cstl1, Yipf5, Ctsj, Usp17le, Klk1b26, Klk1b4, Cts3, Scg5, Rce1, Fga, Klk1b16

Identifier: GO:0016485
Synonyms: protein maturation by peptide bond cleavage; protein maturation by peptide bond hydrolysis
Parent terms: is a proteolysis; is a protein maturation
Child terms with annotated genes: activation of plasma proteins involved in acute inflammatory response (1); vacuolar protein processing (2); protein autoprocessing (32); protein splicing (3); zymogen activation (60); mitochondrial protein processing (10); Notch receptor processing, ligand-independent (1); CAAX-box protein processing (3); dibasic protein processing (1); signaling receptor ligand precursor processing (45)
